# WZ-4-145

Organism: Homo sapiens
Source: KEA3, KinomeScan library
Content: kinases bound by a drug in KINOMEscan assays

Kinases bound (64):
ABL1, ABL2, BLK, BMX, BTK, CDKL2, CSF1R, DDR1, EGFR, EIF2AK4, ERBB2, ERBB4, FES, FGFR1, FGFR2, FGFR3, FGFR4, FGR, FLT3, FLT4, FRK, FYN, HCK, IGF1R, INSR,
INSRR, ITK, JAK3, KIT, LCK, LTK, LYN, M4K1, M4K3, MAP3K10, MAP3K11, MAP3K3, MAP3K4, MAP3K9, MAP4K5, MAPK7, MK13, MUSK, PGFRA, PGFRB, RET, SIK1, SLK, SRC, STK10,
STK24, STK33, TAOK1, TAOK3, TEC, TEK, TIE1, TNK1, TNK2, TXK, TYK2, VGFR1, VGFR2, YES1
